Organism: Homo sapiens
Source: PanelApp Australia gene panels (green: diagnostic grade; amber: borderline; red: low evidence)

Genes on the panel (461):
- FH: green, (unknown)
- CTU2: green, (unknown)
- PPP2R1A (protein phosphatase 2 scaffold subunit Aalpha): green, (monoallelic; Mental retardation, autosomal dominant 36, MIM#616362; Microcephaly-corpus callosum hypoplasia-intellectual disability-facial dysmorphism syndrome, MONDO:001460) PMID:26168268 PMID:33106617
- DOCK6 (dedicator of cytokinesis 6): green, (unknown)
- LHX3: red, (biallelic; Pituitary hormone deficiency, combined, 3, MIM# 221750)
- NSMF: red, (monoallelic; Hypogonadotropic hypogonadism 9 with or without anosmia, MIM# 614838)
- GPC3: green, (unknown)
- LNPK (lunapark, ER junction formation factor): green, (biallelic; Neurodevelopmental disorder with epilepsy and hypoplasia of the corpus callosum, MIM# 618090)
- ARHGAP31: green, (unknown)
- AMER1: green, (unknown)
- B3GLCT: green, (unknown)
- TUBB3: green, (unknown)
- CD96: amber, (monoallelic; C syndrome, MIM#211750) PMID:17847009
- ETFA (electron transfer flavoprotein subunit alpha): red, (biallelic; Glutaric acidemia IIA, MIM# 231680)
- RBM10: green, (unknown)
- NHEJ1: red, (biallelic; Severe combined immunodeficiency with microcephaly, growth retardation, and sensitivity to ionizing radiation, MIM# 611291; MONDO:0012650) PMID:16439204 PMID:16439205
- ALX3: green, (unknown)
- WNT3: red, (biallelic; Tetra-amelia syndrome 1, MIM# 273395) PMID:14872406
- TRIO: red, (monoallelic; Mental retardation, autosomal dominant 44, MIM# 617061) PMID:26721934 PMID:32109419
- NDUFA11: red, (biallelic; Mitochondrial complex I deficiency, nuclear type 14, MIM#618236) PMID:18306244 PMID:31074871
- TRAPPC6B: green, (unknown)
- CTNNB1: green, (unknown)
- FKTN: green, (unknown)
- PEX1: green, (unknown)
- DIS3L2: green, (unknown)
- ZNF148: green, (monoallelic; Global developmental delay, absent or hypoplastic corpus callosum, and dysmorphic facies; MIM#617260) PMID:27964749
- UPF3B: green, (unknown)
- PSMF1: green, (biallelic; Neurodegeneration, childhood-onset, with movement disorders, cognitive decline, and brain abnormalities, MIM# 621694) PMID:41986367
- ETHE1: red, (biallelic; Ethylmalonic encephalopathy , MIM#602473) PMID:14732903 PMID:28933811
- NDUFA2: green, (biallelic; Mitochondrial complex I deficiency, nuclear type 13 - MIM#618235) PMID:28857146 PMID:32154054
- FGFR1 (fibroblast growth factor receptor 1): green, (unknown)
- GAS1: red, (monoallelic; Holoprosencephaly) PMID:21842183 PMID:20583177
- SDHA (succinate dehydrogenase complex flavoprotein subunit A): green, (unknown)
- SIX3: green, (unknown)
- SMARCA4: green, (unknown)
- BHLHE22: green, (both monoallelic and biallelic; Neurodevelopmental disorder, MONDO:0700092, BHLHE22-related) PMID:39502664
- EMX2: red, (unknown; Schizencephaly, MIM# 269160) PMID:8528262 PMID:9359037
- KISS1: red, (biallelic; Hypogonadotropic hypogonadism 13 with or without anosmia, MIM# 614842) PMID:22335740 PMID:25783047
- GLDC: green, (unknown)
- POLR3A: green, (unknown)
- RIT1: green, (unknown)
- PEX12: green, (unknown)
- BCS1L: green, (unknown)
- NDUFS7: green, (unknown)
- ASXL1 (ASXL transcriptional regulator 1): green, (unknown)
- FAT4: green, (unknown)
- PAFAH1B1: green, (monoallelic; Lissencephaly 1, MIM# 607432; Subcortical laminar heterotopia, MIM# 607432) PMID:11754098 PMID:18285425
- PMS2 (PMS1 homolog 2, mismatch repair system component): amber, (biallelic; Mismatch repair cancer syndrome, MIM# 276300) PMID:22692065
- GLI2: green, (unknown)
- RBBP8: red, (biallelic; Jawad syndrome, MIM#251255; Seckel syndrome 2, MIM#606744) PMID:21998596
- RAC1: green, (unknown)
- SOS2: green, (unknown)
- PEX14: green, (unknown)
- ERCC5: green, (unknown)
- PROKR2: amber, (both monoallelic and biallelic; Hypogonadotropic hypogonadism 3 with or without anosmia, MIM# 244200)
- SCYL2: green, (biallelic; Arthrogryposis multiplex congenita 4, neurogenic, with agenesis of the corpus callosum, MIM# 618766) PMID:31960134 PMID:26203146
- TACR3: green, (unknown)
- AIFM1: green, (unknown)
- SLC25A22: green, (unknown)
- PEX16: green, (unknown)
- BCOR: red, (x-linked; Microphthalmia, syndromic 2, MIM# 300166; Oculofaciocardiodental syndrome) PMID:29974297
- STXBP1: green, (unknown)
- TMEM184B (transmembrane protein 184B): green, (monoallelic; Neurodevelopmental disorder (MONDO:0700092), TMEM184B-related) PMID:39006436
- GTF3C3: green, (biallelic; Neurodevelopmental disorder with dysmorphic facies, brain anomalies, and seizures, MIM# 621201) PMID:28940097 PMID:28097321
- MEF2C (myocyte enhancer factor 2C): green, (unknown)
- FSD1L: green, (biallelic; Neurodevelopmental disorder with seizures, spastic tetraparesis, and vision impairment, MIM# 621643) PMID:41720098
- PCNT: red, (biallelic; Microcephalic osteodysplastic primordial dwarfism, type II, MIM# 210720; MONDO:0008872)
- ZNF462: green, (monoallelic; Weiss-Kruszka syndrome, MIM#618619) PMID:28513610 PMID:31361404
- LARGE1: green, (unknown)
- FGF8: green, (unknown)
- ZDHHC9: green, (unknown)
- PITX2 (paired like homeodomain 2): green, (unknown)
- TREX1: green, (unknown)
- SHMT2: green, (biallelic; Neurodevelopmental disorder with cardiomyopathy, spasticity, and brain abnormalities (NEDCASB), MIM#619121; Congenital microcephaly) PMID:33015733
- TWIST1: green, (unknown)
- HS6ST1: red, (other; {Hypogonadotropic hypogonadism 15 with or without anosmia} 614880) PMID:21700882
- GHRHR: green, (unknown)
- RAD51: green, (unknown)
- MAP1B (microtubule associated protein 1B): green, (monoallelic; Periventricular nodular heterotopia 9, MIM# 618918)
- ERCC2: green, (unknown)
- CREBBP: green, (unknown)
- PCCA: green, (unknown)
- SAMHD1: green, (unknown)
- PTPN11: green, (unknown)
- SZT2: green, (biallelic; Developmental and epileptic encephalopathy 18, OMIM #615476) PMID:23932106 PMID:30560016
- MLC1: green, (unknown)
- FKRP: green, (unknown)
- SUPT16H: green, (monoallelic; Neurodevelopmental disorder with dysmorphic facies and thin corpus callosum, MIM# 619480; Intellectual disability) PMID:31924697
- CEP135: red, (biallelic; Microcephalic primordial dwarfism; Microcephaly 8, primary, autosomal recessive, 614673) PMID:30214071 PMID:22521416
- LAMC1: red, (unknown)
- CSMD1: green, (biallelic; complex neurodevelopmental disorder MONDO:0100038)
- AARS2: red, (biallelic; Combined oxidative phosphorylation deficiency 8 MIM#614096; Leukoencephalopathy, progressive, with ovarian failure MIM#615889) PMID:30706699 PMID:27839525
- BMP4: green, (unknown)
- TBR1: red, (monoallelic; Intellectual developmental disorder with autism and speech delay, MIM# 606053) PMID:25232744 PMID:30250039
- ZBTB18: green, (monoallelic; Mental retardation, autosomal dominant 22, MIM# 612337) PMID:29573576
- HEPACAM (hepatic and glial cell adhesion molecule): green, (unknown)
- ACADS: red, (biallelic; Acyl-CoA dehydrogenase, short-chain, deficiency of, MIM# 201470; MONDO:0008722)
- SATB2: green, (unknown)
- ATP6V0C: green, (monoallelic; Epilepsy, early-onset, with or without developmental delay, MIM#620465; neurodevelopmental disorder (MONDO:0700092), ATP6V0C-related)
- NDUFS1: green, (biallelic; Mitochondrial complex I deficiency, nuclear type 5 - MIM#618226) PMID:24952175 PMID:20382551
- NFIA: green, (monoallelic; Brain malformations with or without urinary tract defects - MIM#613735) PMID:35018717 PMID:33973697
- ROBO3: green, (unknown)
- LRP2: green, (biallelic; Donnai-Barrow syndrome, MIM#222448) PMID:17632512
- EPG5 (ectopic P-granules 5 autophagy tethering factor): green, (biallelic; Vici syndrome, MIM# 242840) PMID:23222957 PMID:26917586
- NBN: green, (unknown)
- SOX3 (SRY-box transcription factor 3): red, (x-linked; Mental retardation, X-linked, with isolated growth hormone deficiency, MIM#300123; Panhypopituitarism, X-linked, MIM#312000) PMID:29175558 PMID:30125608
- RXYLT1: green, (unknown)
- KAT6B: green, (unknown)
- FARS2: green, (unknown)
- CPLANE1: green, (unknown)
- RAB18: green, (biallelic; Warburg micro syndrome 3, MIM# 614222) PMID:11237903 PMID:23420520
- SLIT2: red, (unknown) PMID:22349628
- PPP2R5D: red, (unknown)
- RARS2: green, (unknown)
- ERCC1: green, (unknown)
- PYCR1: green, (unknown)
- USP14: green, (biallelic; Syndromic disease MONDO:0002254, USP14-related; Distal arthrogryposis, corpus callosum anomalies, and dysmorphic features) PMID:38469793
- NFIX: green, (unknown)
- SLC12A6: green, (biallelic; Agenesis of the corpus callosum with peripheral neuropathy, MIM# 218000) PMID:31439721 PMID:27485015
- ZBTB20: green, (unknown)
- IGBP1: red, (unknown; Corpus callosum, agenesis of, with mental retardation, ocular coloboma and micrognathia, MIM# 300472) PMID:14556245
- NDUFAF3: amber, (biallelic; Mitochondrial complex I deficiency, nuclear type 18 - MIM#618240) PMID:27986404 PMID:29344937
- MAP2K2: green, (unknown)
- BUB1B: green, (unknown)
- INPP5E: green, (unknown)
- ARFGEF2: green, (unknown)
- CDH2: green, (monoallelic; Intellectual disability; corpus callosum abnormalities) PMID:31585109
- EFTUD2: green, (unknown)
- GMPPB: green, (unknown)
- NEXN: red, (both monoallelic and biallelic (but biallelic mutations cause a more severe disease form); Lethal fetal cardiomyopathy; Hydrops fetalis) PMID:33947203 PMID:33949776
- PORCN: green, (unknown)
- PEX5: green, (unknown)
- POMT1: green, (unknown)
- VRK1: green, (unknown)
- PEX19: green, (unknown)
- AMT: green, (biallelic; Glycine encephalopathy MIM#605899) PMID:33791923
- MTFMT: green, (unknown)
- KRAS: green, (unknown)
- SMO: green, (monoallelic; Curry-Jones syndrome, somatic mosaic 601707) PMID:27236920
- SETBP1 (SET binding protein 1): green, (unknown)
- RAF1: green, (unknown)
- B3GNT2: red, (biallelic; Muscular dystrophy-dystroglycanopathy) PMID:23359570 PMID:23877401
- SMARCB1: green, (unknown)
- CCDC93: red, (biallelic; Ritscher-Schinzel syndrome, MONDO:0019078, CCDC93-related)
- OFD1: green, (unknown)
- RBMX: green, (x-linked; Intellectual developmental disorder, syndromic 11, Shashi type, MIM#300238; Gustavson syndrome, MIM# 309555) PMID:25256757 PMID:34260915
- AHI1: green, (unknown)
- ZIC2: green, (unknown)
- CWF19L1: green, (unknown)
- KISS1R: green, (unknown)
- CUL4B: green, (unknown)
- ASPM: green, (biallelic; Microcephaly 5, primary, autosomal recessive, MIM#608716) PMID:29243349 PMID:19028728
- MTOR: green, (unknown)
- NUDT2 (nudix hydrolase 2): green, (biallelic; Intellectual developmental disorder with or without peripheral neuropathy MIM#619844)
- ATP6V0A2: green, (unknown)
- SLC1A4: green, (unknown)
- C2CD3: green, (unknown)
- GNRH1: red, (biallelic; Hypogonadotropic hypogonadism 12 with or without anosmia, MIM# 614841)
- PNPT1: green, (biallelic; Combined oxidative phosphorylation deficiency 13 (MIM#614932)) PMID:31752325
- NDUFA12: red, (biallelic; Mitochondrial complex I deficiency, nuclear type 23 618244) PMID:21617257 PMID:33715266
- ABAT: red, (biallelic; GABA-transaminase deficiency, MIM#613163) PMID:10407778 PMID:20052547
- TUBA1A: green, (unknown)
- PAK1: green, (monoallelic; Intellectual developmental disorder with macrocephaly, seizures, and speech delay (MIM 618158)) PMID:37820543
- L2HGDH (L-2-hydroxyglutarate dehydrogenase): green, (unknown)
- PCYT2 (phosphate cytidylyltransferase 2, ethanolamine): green, (unknown)
- NDUFB3: red, (biallelic; Mitochondrial complex I deficiency, nuclear type 25, MIM# 618246; MONDO:0032629) PMID:22499348 PMID:27091925
- U2AF2: amber, (monoallelic; Developmental delay, dysmorphic facies, and brain anomalies, MIM# 620535) PMID:34112922 PMID:37092751
- ETFDH: red, (biallelic; Glutaric acidemia IIC, MIM#231680)
- HYLS1: green, (biallelic; Hydrolethalus syndrome (MIM#236680)) PMID:15843405 PMID:18648327
- B4GAT1: green, (biallelic; Muscular dystrophy-dystroglycanopathy (congenital with brain and eye anomalies), type A, 13 MIM# 615287) PMID:23359570 PMID:23877401
- PDHA1: green, (unknown)
- POMK: green, (unknown)
- SPG11: green, (unknown)
- PDHX: green, (unknown)
- PNKP: green, (unknown)
- ATP7A: green, (unknown)
- SURF1: green, (unknown)
- TUBB: green, (unknown)
- GTF3C1: amber, (biallelic; Neurodevelopmental disorder, MONDO:0700092, GTF3C1-related)
- MMACHC: red, (biallelic; Methylmalonic aciduria and homocystinuria, cblC type, MIM#277400)
- KIF21A: green, (monoallelic; Fibrosis of extraocular muscles, congenital, 1/3B, MIM#135700) PMID:37921537 PMID:39643435
- DUSP6: red, (monoallelic; Hypogonadotropic hypogonadism 19 with or without anosmia - MIM#615269) PMID:32389901 PMID:23643382
- EXOSC3: green, (unknown)
- RNASEH2A: green, (unknown)
- ARX: green, (unknown)
- ERBB2 (erb-b2 receptor tyrosine kinase 2): red, (unknown)
- TTC19: green, (unknown)
- EBP: green, (unknown)
- STRA6: green, (unknown)
- ACTB: green, (unknown)
- GCDH: red, (biallelic; Glutaric aciduria, type I MIM#231670)
- DCX: green, (unknown)
- MYCN: green, (unknown)
- HRAS: green, (unknown)
- SNIP1: red, (biallelic; Psychomotor retardation, epilepsy, and craniofacial dysmorphism, 614501) PMID:22279524 PMID:34570759
- DYNC1H1: green, (unknown)
- ANOS1: green, (unknown)
- PIGA: red, (x-linked; Multiple congenital anomalies-hypotonia-seizures syndrome 2, MIM# 300868, MONDO:0010466)
- EPHB2: red, (unknown) PMID:26148571
- RMND1: green, (biallelic; Combined oxidative phosphorylation deficiency 11 MIM#614922) PMID:23022098
- TBX22: green, (unknown)
- KIF7: green, (unknown)
- XPNPEP3: red, (biallelic; Nephronophthisis-like nephropathy 1, OMIM #613159) PMID:20179356
- ERLIN2: green, (unknown)
- ZEB1: amber, (monoallelic; Corpus callosum abnormalities MONDO:0009022) PMID:24780443 PMID:28284480
- KNL1: green, (unknown)
- IGF1: green, (unknown)
- FGFR2: green, (unknown)
- TUBG1: green, (unknown)
- DCC: green, (monoallelic; Agenesis of the corpus callosum) PMID:31697046
- RPS6KA3: green, (unknown)
- KIF11: red, (monoallelic; Microcephaly with or without chorioretinopathy, lymphoedema, or mental retardation, MIM# 152950; MONDO:0007918)
- FIG4: green, (unknown)
- NDUFAF2: red, (biallelic; Mitochondrial complex I deficiency, nuclear type 10 - MIM#618233) PMID:33528536 PMID:34364746
- SNX10: green, (unknown)
- CREB1: red, (monoallelic; Agenesis of corpus callosum, MONDO:0009022) PMID:22267179
- WDR11 (WD repeat domain 11): green, (unknown)
- HID1: green, (biallelic; Developmental and epileptic encephalopathy 105 with hypopituitarism MIM#619983) PMID:33999436
- ERMARD: red, (monoallelic; Periventricular nodular heterotopia 6, MIM#615544) PMID:24056535 PMID:27087860
- OTX2: green, (unknown)
- CDK5RAP2 (CDK5 regulatory subunit associated protein 2): red, (biallelic; Microcephaly 3, primary, autosomal recessive, MIM# 604804; MONDO:0011488) PMID:15793586 PMID:22887808
- KMT2A: green, (monoallelic; Wiedemann-Steiner syndrome, MIM# 605130) PMID:32641752
- PSAP: green, (unknown)
- NDUFS4: red, (biallelic; Mitochondrial complex I deficiency, nuclear type 1 - MIM#252010) PMID:11181577 PMID:11165261
- RAB3GAP2 (RAB3 GTPase activating non-catalytic protein subunit 2): green, (unknown)
- GFM1: green, (unknown)
- GLUL: green, (unknown)
- TUBGCP4: green, (unknown)
- PTEN: green, (unknown)
- KIAA0586: green, (unknown)
- NRAS: green, (unknown)
- CYP11A1: red, (biallelic; Adrenal insufficiency, congenital, with 46XY sex reversal, partial or complete, MIM# 613743) PMID:12161514 PMID:16705068
- CHMP1A: green, (unknown)
- CEP152: red, (biallelic; Microcephaly 9, primary, autosomal recessive, MIM# 614852; MONDO:0013923) PMID:20598275 PMID:22775483
- DHCR24: green, (unknown; Desmosterolosis, MONDO:0011217)
- PEX6: red, (biallelic; Peroxisome biogenesis disorder 4A (Zellweger), MIM# 614862)
- FLRT3: red, (monoallelic; Hypogonadotropic hypogonadism 21 with anosmia (MIM# 615271)) PMID:23643382 PMID:31200363
- ADD1: amber, (both monoallelic and biallelic (but biallelic mutations cause a more severe disease form); Neurodevelopmental disorder MONDO:0700092, ADD1-related; Intellectual disability, corpus callosum dysgenesis, and ventriculomegaly)
- NDUFAF4 (NADH:ubiquinone oxidoreductase complex assembly factor 4): red, (biallelic; Mitochondrial complex I deficiency, nuclear type 15 - MIM#618237) PMID:32949790 PMID:28853723
- NDUFA1: green, (unknown)
- TUBGCP6: green, (unknown)
- ARID1B: green, (unknown)
- TSEN2: green, (unknown)
- RNASEH2B: green, (unknown)
- MRPS22: green, (unknown)
- WSB2: green, (biallelic; Luo-Agrawal neurodevelopmental syndrome, MIM# 621552)
- TGIF1: green, (monoallelic; Holoprosencephaly 4, MIM# 142946; MONDO:0007734) PMID:10835638 PMID:16323008
- EFNB1: green, (unknown)
- GLI3: green, (unknown)
- CPT2: green, (unknown)
- GPSM2 (G protein signaling modulator 2): green, (biallelic; Chudley-McCullough syndrome, MIM# 604213) PMID:20602914 PMID:22578326
- TSEN54: green, (unknown)
- VAX1: red, (biallelic; Microphthalmia, syndromic 11, MIM# 614402) PMID:22095910
- FLNA (filamin A): green, (unknown)
- ATR: green, (unknown)
- CASK: green, (unknown)
- ERCC6: green, (unknown)
- AP4M1: red, (biallelic; Spastic paraplegia 50, autosomal recessive, MIM# 612936) PMID:19559397 PMID:21937992
- POLR3B: green, (unknown)
- ATRX: green, (unknown)
- ASXL3: green, (monoallelic; Bainbridge-Ropers syndrome (OMIM # 615485)) PMID:28100473 PMID:27901041
- FREM2: green, (unknown)
- CDK5: green, (biallelic; Lissencephaly 7 with cerebellar hypoplasia, MIM# 616342) PMID:25560765 PMID:40186457
- ASTN1: green, (biallelic; Neurodevelopmental disorder (MONDO:0700092), ASTN1-related) PMID:29706646 PMID:27431290
- RELN: green, (unknown)
- YWHAE: green, (monoallelic; Neurodevelopmental disorder, MONDO:0700092) PMID:36999555 PMID:20452996
- TUBA8: red, (biallelic; Cortical dysplasia, complex, with other brain malformations 8, MIM# 613180) PMID:19896110 PMID:31481326
- POMT2: green, (unknown)
- ANK2: green, (unknown)
- HSD17B4: green, (unknown)
- CEP63: amber, (biallelic; Seckel syndrome 6, MIM#614728) PMID:21983783 PMID:26158450
- DLL1: green, (monoallelic; Neurodevelopmental disorder with nonspecific brain abnormalities and with or without seizures, MIM# 618709) PMID:31353024
- APP: green, (unknown)
- FGF17: red, (unknown; Hypogonadotropic hypogonadism 20 with or without anosmia MIM#615270)
- SKI: green, (unknown)
- ABHD16A: green, (biallelic; Spastic paraplegia 86, autosomal recessive, MIM# 619735; Intellectual Disability)
- BRAF: green, (unknown)
- NONO: green, (x-linked; Intellectual developmental disorder, X-linked syndromic 34 - MIM#300967) PMID:26571461 PMID:27329731
- RTTN: green, (unknown)
- MAP2K1: green, (unknown)
- KIF14: green, (unknown)
- NDUFS8: green, (unknown)
- NDUFS2: red, (biallelic; Mitochondrial complex I deficiency, nuclear type 6 - MIM#618228) PMID:28031252 PMID:31411514
- POMGNT1: green, (unknown)
- MID1: green, (unknown)
- NDE1: green, (unknown)
- CRPPA: green, (unknown)
- CLCN3: green, (both monoallelic and biallelic (but biallelic mutations cause a more severe disease form); Neurodevelopmental disorder with hypotonia and brain abnormalities, MIM# 619512) PMID:34186028
- PEX2: green, (unknown)
- THOC6: green, (unknown)
- TSEN34 (tRNA splicing endonuclease subunit 34): red, (biallelic; Pontocerebellar hypoplasia type 2C, MIM# 612390) PMID:18711368
- KIFBP (kinesin family binding protein): green, (unknown)
- PEX26: green, (unknown)
- DLD: green, (unknown)
- RBPJ (recombination signal binding protein for immunoglobulin kappa J region): green, (unknown)
- FGFR3: green, (unknown)
- DLAT: green, (unknown)
- PROK2: red, (both monoallelic and biallelic; Hypogonadotropic hypogonadism 4 with or without anosmia, MIM# 610628) PMID:18559922 PMID:17054399
- UBE3B: green, (biallelic; Kaufman oculocerebrofacial syndrome, MIM# 244450; Blepharophimosis) PMID:32949109
- PITX1: green, (unknown)
- KIF2A: red, (monoallelic; Cortical dysplasia, complex, with other brain malformations 3, MIM# 615411) PMID:23603762 PMID:27896282
- TUBB4A: green, (unknown)
- EXOSC5: red, (biallelic; Cerebellar ataxia, brain abnormalities, and cardiac conduction defects, MIM# 619576; Short stature) PMID:32504085 PMID:29302074
- TAF2: green, (biallelic; Intellectual development disorder, autosomal recessive 40, MIM# 615599)
- SF3B4: green, (unknown)
- TAC3: green, (unknown)
- NDUFAF6: green, (unknown)
- OCLN: green, (unknown)
- MLH1: red, (unknown)
- NIN: red, (biallelic; Seckel syndrome 7, MIM#614851) PMID:22933543
- VLDLR: green, (unknown)
- MSH2: red, (unknown)
- HCFC1: red, (x-linked; Mental retardation, X-linked 3 (methylmalonic acidaemia and homocysteinaemia, cblX type) MIM# 309541) PMID:34164576 PMID:24011988
- SOX2: green, (unknown)
- SPTAN1: amber, (monoallelic; Developmental and epileptic encephalopathy 5, MIM# 613477) PMID:20493457 PMID:22258530
- CPAP: red, (biallelic; Microcephaly 6, primary, autosomal recessive, MIM# 608393, MONDO:0012029; Seckel syndrome 4, MIM# 613676, MONDO:0013358) PMID:20522431 PMID:23166506
- WASHC5: green, (unknown)
- MED12: green, (unknown)
- ARID1A: green, (unknown)
- SEPSECS: green, (unknown)
- CHD4 (chromodomain helicase DNA binding protein 4): green, (unknown)
- TSFM (Ts translation elongation factor, mitochondrial): green, (unknown)
- POU1F1: green, (unknown)
- FA2H: green, (unknown)
- UQCRB: green, (unknown)
- ADGRG1: green, (unknown)
- CHD7: green, (unknown)
- GCSH: amber, (biallelic; Multiple mitochondrial dysfunctions syndrome 7, MIM#	620423) PMID:1671321 PMID:36190515
- AMPD2: green, (unknown)
- SRPK3: green, (x-linked; Intellectual developmental disorder, X-linked, 114, MIM#301134) PMID:39073169
- PDHB: green, (unknown)
- SUOX: green, (unknown)
- PDP1: green, (unknown)
- C12orf57: green, (unknown)
- HESX1: green, (unknown)
- SPECC1L: green, (unknown)
- ALG6: red, (biallelic; Congenital disorder of glycosylation, type Ic (MIM#603147)) PMID:10914684 PMID:27498540
- B3GALNT2: green, (unknown)
- AP4B1: red, (biallelic; Spastic paraplegia 47, autosomal recessive, MIM# 614066) PMID:21620353 PMID:22290197
- CAMSAP1: green, (biallelic; Cortical dysplasia, complex, with other brain malformations 12, MIM# 620316) PMID:36283405
- SLC25A19: green, (unknown)
- SOS1: green, (unknown)
- FRAS1: green, (unknown)
- WDR47 (WD repeat domain 47): green, (biallelic; Complex neurodevelopmental disorder MONDO:0100038, WDR47-related) PMID:39609633
- RAB3GAP1: green, (unknown)
- ARMC1: red, (unknown)
- HCCS: green, (unknown)
- FOXC1: green, (unknown)
- MTRFR: green, (unknown)
- CILK1 (ciliogenesis associated kinase 1): green, (unknown)
- CHSY1: red, (biallelic; Temtamy preaxial brachydactyly syndrome, MIM# 605282, MONDO:0011533; CHSY1-CDG (Disorders of protein O-glycosylation, O-mannosylglycan synthesis deficiencies)) PMID:21129728 PMID:21129727
- KIF5C: green, (monoallelic; Cortical dysplasia, complex, with other brain malformations 2, MIM# 615282) PMID:23603762 PMID:23033978
- ACTG1: green, (unknown)
- ABI2: amber, (monoallelic; Neurodevelopmental disorder, MONDO:0700092, ABI2-related) PMID:40475134
- NF1: green, (unknown)
- LAMB1: green, (unknown)
- SLC25A1 (solute carrier family 25 member 1): green, (unknown)
- NDUFS6: red, (biallelic; Mitochondrial complex I deficiency, nuclear type 9 - MIM#618232) PMID:15372108 PMID:19259137
- TBCB: amber, (biallelic; Neurodevelopmental disorder with behavioural abnormalities and childhood onset spastic paraplegia, MIM# 621382)
- DISC1: red, (monoallelic; Corpus callosum agenesis, MONDO:0009022, DISC1-related) PMID:21739582
- BCAS3: green, (biallelic; Hengel-Maroofian-Schols syndrome, MIM# 619641) PMID:34022130
- DSCAM: red, (unknown)
- SMG9: green, (unknown)
- MBTPS2: green, (x-linked; IFAP syndrome 1, with or without BRESHECK syndrome MONDO:0100213)
- MCPH1: red, (biallelic; Microcephaly 1, primary, autosomal recessive, MIM# 251200; MONDO:0009617)
- FLVCR2: green, (unknown)
- SNAP29: green, (unknown)
- COMMD4: red, (biallelic; Ritscher-Schinzel syndrome, MONDO:0019078, COMMD4-related) PMID:40601774
- GALC: green, (unknown)
- ROBO2: green, (unknown)
- WDR4: green, (unknown)
- LZTR1: green, (unknown)
- EOMES: red, (biallelic; Microcephaly) PMID:17353897
- CDON: green, (unknown)
- TUBB2A: green, (unknown)
- NDUFA10: red, (biallelic; Mitochondrial complex I deficiency, nuclear type 22 - MIM#618243) PMID:21150889 PMID:26741492
- PROP1: green, (unknown)
- TRAPPC9: green, (unknown)
- PC: green, (unknown)
- STIL: green, (unknown)
- NR2F1: red, (monoallelic; Bosch-Boonstra-Schaaf optic atrophy syndrome, MIM# 615722) PMID:32275123
- PEX10 (peroxisomal biogenesis factor 10): green, (unknown)
- KCNT1: green, (unknown)
- PRRX1: green, (unknown)
- PCCB: green, (unknown)
- RNU4ATAC: green, (unknown)
- NR2E1 (nuclear receptor subfamily 2 group E member 1): red, (unknown)
- TBC1D20: green, (unknown)
- ZIC1: green, (monoallelic; Structural brain anomalies with impaired intellectual development and craniosynostosis; OMIM #618736)
- EP300: green, (unknown)
- MYCBP2: red, (monoallelic; Neurodevelopmental disorder, MONDO:0700092, MYCBP2-related; corpus callosum abnormalities)
- SHH: green, (unknown)
- MSH6: red, (unknown)
- UQCRQ: red, (biallelic; Mitochondrial complex III deficiency, nuclear type 4, MIM# 615159) PMID:18439546
- L1CAM: green, (unknown)
- SCO2: green, (unknown)
- FOXRED1: green, (unknown)
- RPS6KC1 (ribosomal protein S6 kinase C1): green, (biallelic; Neurodevelopmental disorder with spasticity, thin corpus callosum, and decreased brain white matter, MIM# 621460) PMID:41130203
- PIK3R2: green, (unknown)
- TUBB2B: green, (unknown)
- TMPRSS7: red, (biallelic; Neurodevelopmental disorder, TMPRSS7-related) PMID:40796295
- ALX4: green, (unknown)
- COX15: red, (biallelic; Mitochondrial complex IV deficiency, nuclear type 6, MIM# 615119) PMID:33746038 PMID:32232962
- CENPF: green, (unknown)
- SNAPIN: green, (biallelic; Neurodevelopmental disorder with structural brain abnormalities and craniofacial abnormalities, MIM# 621393) PMID:40930097 PMID:26539891
- PTCH1: green, (unknown)
- FOXG1: green, (unknown)
- NDUFAF5: green, (unknown)
- SEMA3A: green, (unknown)
- NDUFV2: amber, (biallelic; Mitochondrial complex I deficiency, nuclear type 7 - MIM#618229) PMID:33811136 PMID:34405929
- MRPS16: amber, (biallelic; Combined oxidative phosphorylation deficiency 2; OMIM #610498) PMID:28749478 PMID:15505824
- ATPAF2: red, (unknown)
- NDUFA9: red, (biallelic; Mitochondrial complex I deficiency, nuclear type 26 - MIM#618247) PMID:26425749 PMID:28671271
- NAA10: green, (unknown)
- EARS2 (glutamyl-tRNA synthetase 2, mitochondrial): green, (biallelic; Leigh syndrome MONDO:0009723; Combined oxidative phosphorylation deficiency 12 MIM#614924) PMID:22492562 PMID:23008233
- AKT3: green, (unknown)
- CTNNA2: green, (biallelic; Cortical dysplasia, complex, with other brain malformations 9, MIM#618174) PMID:30013181
- LHX4: red, (monoallelic; Pituitary hormone deficiency, combined, 4, MIM# 262700)
- PRICKLE1 (prickle planar cell polarity protein 1): red, (monoallelic; Neurodevelopmental disorder, MONDO:0700092, PRICKLE1-related) PMID:26727662
- POMGNT2: green, (unknown)
- LAMC3: red, (biallelic; Cortical malformations, occipital, MIM#614115)
- NDUFAF1: red, (biallelic; Mitochondrial complex I deficiency, nuclear type 11 - MIM#618234) PMID:17557076 PMID:21931170
- PIK3CA: green, (unknown)
- KIF27 (kinesin family member 27): red, (unknown)
- PEX13: green, (unknown)
- WBP4: green, (biallelic; Neurodevelopmental disorder, MONDO:0700092, WBP4-related)
- SCLT1: green, (unknown)
- TCF4: green, (unknown)
- HIBCH: green, (unknown)
- ZFYVE26 (zinc finger FYVE-type containing 26): green, (unknown)
- FRA10AC1: green, (biallelic; Neurodevelopmental disorder with growth retardation, dysmorphic facies, and corpus callosum abnormalities, MIM# 620113) PMID:34694367
- DPYSL5: green, (monoallelic; Ritscher-Schinzel syndrome 4, MIM# 619435; Neurodevelopmental disorder with corpus callosum agenesis and cerebellar abnormalities) PMID:33894126
- NUBPL: green, (biallelic; Mitochondrial complex I deficiency, nuclear type 21 - MIM#618242) PMID:31917109 PMID:23553477
- NDUFV1: green, (unknown)
- WDR62: green, (biallelic; Microcephaly 2, primary, autosomal recessive, with or without cortical malformations, MIM# 604317; MONDO:0011435) PMID:20890279 PMID:20729831
- SNF8: green, (biallelic; Developmental and epileptic encephalopathy 115, MIM#620783) PMID:38423010
- DCHS1: green, (unknown)
- PAX6: green, (unknown)
- CCND2: green, (unknown)
- RNASEH2C: green, (unknown)
- DDC: green, (unknown)
- PEX3: green, (unknown)
- FOXN1 (forkhead box N1): green, (unknown)
- RAC3: green, (monoallelic; Neurodevelopmental disorder with structural brain anomalies and dysmorphic facies, MIM#618577) PMID:35851598
- DPYD: green, (unknown)
- NSD1: green, (unknown)
- ZEB2: green, (monoallelic; Mowat-Wilson syndrome, MIM# 235730; MONDO:0009341) PMID:27831545 PMID:24715670
- IL17RD (interleukin 17 receptor D): red, (unknown; Hypogonadotropic hypogonadism 18 with or without anosmia, MIM# 615267)
- NDUFS3: red, (biallelic; Mitochondrial complex I deficiency, nuclear type 8 - MIM#618230) PMID:22499348 PMID:30140060
- ZIC3: green, (unknown)
- PIEZO2: green, (unknown)
- SNW1: green, (monoallelic; Neurodevelopmental disorder (MONDO:0700092), SNW1-related) PMID:40608414
- RAB34: green, (biallelic; Orofaciodigital syndrome 20, MIM#620718)
- TBC1D32: green, (biallelic; Alsahan-Harris syndrome, MIM#621307; Orofaciodigital syndrome type IX, MIM#258865) PMID:24285566 PMID:31130284
- ETFB: red, (unknown; Glutaric acidemia IIB, MIM# 231680)
- DHCR7: green, (unknown)
- SLC4A10 (solute carrier family 4 member 10): green, (biallelic; Neurodevelopmental disorder with hypotonia and characteristic brain abnormalities, MIM# 620746)
- TUFM: green, (unknown)
- MAST1: green, (monoallelic; Mega-corpus-callosum syndrome with cerebellar hypoplasia and cortical malformations; OMIM #618273) PMID:31721002 PMID:30449657
- SPRY4: red, (monoallelic; Hypogonadotropic hypogonadism 17 with or without anosmia, MIM# 615266) PMID:23643382
- PDYN: green, (unknown)

Panel: Callosome
This panel was developed and is maintained by VCGS.
Parent terms: is a Neurology and neurodevelopmental disorders
